# Jackson-Weiss syndrome

Organism: Homo sapiens
Source: GenCC gene-disease validity submissions

Genes (2):
- FGFR2 (fibroblast growth factor receptor 2): strong (autosomal dominant, Genomics England PanelApp); supportive (autosomal dominant, Orphanet) PMID:20301628 PMID:21438135; definitive (autosomal dominant, G2P) PMID:7874170 PMID:9385368
- FGFR1 (fibroblast growth factor receptor 1): strong (autosomal dominant, Genomics England PanelApp)

Identifier: MONDO:0007400
